Gene set: Fallot tetralogy
Species: Homo sapiens
Database: Enrichr library Rare Diseases AutoRIF Gene Lists
Set type: genes associated with a disease
Resource: https://amp.pharm.mssm.edu/geneshot/

Genes (117):
- ABO (ABO, alpha 1-3-N-acetylgalactosaminyltransferase and alpha 1-3-galactosyltransferase)
- ACE (angiotensin I converting enzyme)
- ADRB1 (adrenoceptor beta 1)
- ADRB2 (adrenoceptor beta 2)
- AGA (aspartylglucosaminidase)
- ANG (angiogenin)
- APCS (amyloid P component, serum)
- APOE (apolipoprotein E)
- ARC (activity regulated cytoskeleton associated protein)
- ASL (argininosuccinate lyase)
- ATM (ATM serine/threonine kinase)
- AVP (arginine vasopressin)
- BAD (BCL2 associated agonist of cell death)
- BAX (BCL2 associated X, apoptosis regulator)
- BCR (BCR activator of RhoGEF and GTPase)
- BOLL (boule RNA binding protein)
- C2 (complement C2)
- C3 (complement C3)
- CA2 (carbonic anhydrase 2)
- CAD (carbamoyl-phosphate synthetase 2, aspartate transcarbamylase, and dihydroorotase)
- CD4 (CD4 molecule)
- CFD (complement factor D)
- CHD7 (chromodomain helicase DNA binding protein 7)
- CHUK (component of inhibitor of nuclear factor kappa B kinase complex)
- CITED2 (Cbp/p300 interacting transactivator with ED-rich tail 2)
- CLTCL1 (clathrin heavy chain like 1)
- COIL (coilin)
- COMT (catechol-O-methyltransferase)
- CRKL (CRK like proto-oncogene, adaptor protein)
- CRP (C-reactive protein)
- DBP (D-box binding PAR bZIP transcription factor)
- DOLK (dolichol kinase)
- ECD (ecdysoneless cell cycle regulator)
- EDA (ectodysplasin A)
- EFS (embryonal Fyn-associated substrate)
- EGFR (epidermal growth factor receptor)
- ERAS (ES cell expressed Ras)
- FOXC1 (forkhead box C1)
- FOXC2 (forkhead box C2)
- GAN (gigaxonin)
- GATA4 (GATA binding protein 4)
- GATA5 (GATA binding protein 5)
- GATA6 (GATA binding protein 6)
- GDF1 (growth differentiation factor 1)
- GJA1 (gap junction protein alpha 1)
- GJA5 (gap junction protein alpha 5)
- GLS (glutaminase)
- HAND1 (heart and neural crest derivatives expressed 1)
- HAND2 (heart and neural crest derivatives expressed 2)
- HEY2 (hes related family bHLH transcription factor with YRPW motif 2)
- HIF1A (hypoxia inducible factor 1 subunit alpha)
- HIRA (histone cell cycle regulator)
- HP (haptoglobin)
- ICAM1 (intercellular adhesion molecule 1)
- IDE (insulin degrading enzyme)
- IL10 (interleukin 10)
- ISL1 (ISL LIM homeobox 1)
- JAG1 (jagged canonical Notch ligand 1)
- KIT (KIT proto-oncogene, receptor tyrosine kinase)
- KY (kyphoscoliosis peptidase)
- LARS1 (leucyl-tRNA synthetase 1)
- LPA (lipoprotein(a))
- LZTR1 (leucine zipper like post translational regulator 1)
- MAL (mal, T cell differentiation protein (MAL blood group))
- MARCO (macrophage receptor with collagenous structure)
- MARS1 (methionyl-tRNA synthetase 1)
- MEF2C (myocyte enhancer factor 2C)
- MPI (mannose phosphate isomerase)
- MSN (moesin)
- MTHFD1 (methylenetetrahydrofolate dehydrogenase, cyclohydrolase and formyltetrahydrofolate synthetase 1)
- MTHFR (methylenetetrahydrofolate reductase)
- NF1 (neurofibromin 1)
- NKX2-5 (NK2 homeobox 5)
- NODAL (nodal growth differentiation factor)
- NOTCH1 (notch receptor 1)
- NOTO (notochord homeobox)
- NRP1 (neuropilin 1)
- PAH (phenylalanine hydroxylase)
- PITX2 (paired like homeodomain 2)
- PLN (phospholamban)
- POLE (DNA polymerase epsilon, catalytic subunit)
- PRKN (parkin RBR E3 ubiquitin protein ligase)
- PTER (phosphotriesterase related)
- PTPN11 (protein tyrosine phosphatase non-receptor type 11)
- PTS (6-pyruvoyltetrahydropterin synthase)
- PVR (PVR cell adhesion molecule)
- RAN (RAN, member RAS oncogene family)
- REN (renin)
- RHD (Rh blood group D antigen)
- RHO (rhodopsin)
- RYR2 (ryanodine receptor 2)
- SCD (stearoyl-CoA desaturase)
- SCN5A (sodium voltage-gated channel alpha subunit 5)
- SCO2 (synthesis of cytochrome C oxidase 2)
- SHF (Src homology 2 domain containing F)
- SHH (sonic hedgehog signaling molecule)
- SLN (sarcolipin)
- SNX8 (sorting nexin 8)
- SOX4 (SRY-box transcription factor 4)
- SRF (serum response factor)
- SRI (sorcin)
- STS (steroid sulfatase)
- TBX1 (T-box transcription factor 1)
- TBX20 (T-box transcription factor 20)
- TBX5 (T-box transcription factor 5)
- TEF (TEF transcription factor, PAR bZIP family member)
- TF (transferrin)
- TFAP2A (transcription factor AP-2 alpha)
- TFAP2C (transcription factor AP-2 gamma)
- TGFB1 (transforming growth factor beta 1)
- TNF (tumor necrosis factor)
- TTPA (alpha tocopherol transfer protein)
- UFD1 (ubiquitin recognition factor in ER associated degradation 1)
- VEGFA (vascular endothelial growth factor A)
- VIP (vasoactive intestinal peptide)
- ZFPM2 (zinc finger protein, FOG family member 2)
- ZIC3 (Zic family zinc finger 3)
